Organism: Homo sapiens
Source: CellMarker 2.0
Tissue: Blood vessel
Condition: normal

Marker genes (3):
- FOXP3 (forkhead box P3): experiment (PMID 32981416)
- CTLA4 (cytotoxic T-lymphocyte associated protein 4): experiment (PMID 32981416)
- IL2RA (interleukin 2 receptor subunit alpha): experiment (PMID 32981416)

Cell type: CD4+ T cell, Blood vessel
Cell Ontology: CL:0000624
Papers: Microanatomy of the Human Atherosclerotic Plaque by Single-Cell Transcriptomics. Circulation research 2020 (PMID 32981416)
